Gene list: Lipocln cytFABP
Species: Homo sapiens
Database: Enrichr library Pfam InterPro Domains
Set type: genes whose proteins contain a domain or belong to a family
Resource: ftp://ftp.ebi.ac.uk/pub/databases/interpro/

Genes (30):
AMBP, APOD, C8G, CRABP1, CRABP2, FABP1, FABP2, FABP3, FABP4, FABP5P7, FABP6, FABP7, FABP9, IPR000566, LCN1, LCN12, LCN2, LCN9, OBP2A, OBP2B, ORM1, ORM2, PAEP, PMP2, PTGDS,
RBP2, RBP4, RBP5, RBP7, RP11-216L13.5
